heart contraction
Danio rerio, Gene Ontology annotations

The multicellular organismal process in which the heart decreases in volume in a characteristic way to propel blood through the body.

Identifier: GO:0060047
Synonyms: heart beating
Parent terms: is a heart process; part of blood circulation
Child terms with annotated genes: cardiac muscle contraction (10)
Aspect: biological process
Evidence codes: IBA biological aspect of ancestor; IEA electronic annotation; IGI genetic interaction; IMP mutant phenotype

Genes annotated directly (59):
- hs3st1l1 (heparan sulfate (glucosamine) 3-O-sulfotransferase 1-like1): acts upstream of or within, IMP PMID:24311987
- kcnk3a (potassium two pore domain channel subfamily K member 3a): acts upstream of or within, IGI with ZFIN:ZDB-MRPHLNO-140321-3, ZFIN:ZDB-MRPHLNO-140328-13 PMID:24374141
- sra1 (steroid receptor RNA activator 1): acts upstream of or within, IMP PMID:19064678
- myot (myotilin): acts upstream of or within, IMP PMID:25866181
- lims1 (LIM zinc finger domain containing 1): acts upstream of or within, IMP PMID:21670146
- smyd2a (SET and MYND domain containing 2a): acts upstream of or within, IGI with ZFIN:ZDB-MRPHLNO-120824-1, ZFIN:ZDB-MRPHLNO-120824-3 PMID:23047121; IGI with ZFIN:ZDB-MRPHLNO-120824-2, ZFIN:ZDB-MRPHLNO-120824-3 PMID:23047121; IMP PMID:23047121 | involved in, IEA
- plecb (plectin b): involved in, IEA
- myh11a (myosin, heavy chain 11a, smooth muscle): acts upstream of or within, IMP PMID:26893369
- apex1 (apurinic/apyrimidinic endodeoxyribonuclease 1): acts upstream of or within, IMP PMID:16966376
- lrrc39 (leucine rich repeat containing 39): acts upstream of or within, IMP PMID:20847312
- bicd2b (BICD cargo adaptor 2b): acts upstream of or within, IMP PMID:36068540
- washc5 (WASH complex subunit 5): acts upstream of or within, IMP PMID:20833645
- pleca (plectin a): involved in, IEA
- taf1a (TATA box binding protein (TBP)-associated factor, RNA polymerase I, A): acts upstream of or within, IMP PMID:28472305
- slc2a12 (solute carrier family 2 member 12): acts upstream of or within, IMP PMID:25326603
- dsc2l (desmocollin 2 like): acts upstream of or within, IMP PMID:33784018 | involved in, IMP PMID:33784018
- dspa (desmoplakin a): acts upstream of or within, IGI with ZFIN:ZDB-MRPHLNO-230412-1, ZFIN:ZDB-MRPHLNO-230412-2 PMID:35348702 | involved in, IEA
- mgat1b (alpha-1,3-mannosyl-glycoprotein 2-beta-N-acetylglucosaminyltransferase b): acts upstream of or within, IMP PMID:37998752
- sgcd (sarcoglycan, delta (dystrophin-associated glycoprotein)): acts upstream of or within, IMP PMID:19800866
- bag3 (BAG cochaperone 3): acts upstream of or within, IMP PMID:21353195
- popdc1 (popeye domain cAMP effector 1): acts upstream of or within, IMP PMID:26642364
- scfd1 (sec1 family domain containing 1): acts upstream of or within, IMP PMID:37887855
- sgcg (sarcoglycan, gamma): involved in, IBA
- dspb (desmoplakin b): acts upstream of or within, IGI with ZFIN:ZDB-MRPHLNO-230412-1, ZFIN:ZDB-MRPHLNO-230412-2 PMID:35348702 | involved in, IEA
- tcap (titin-cap (telethonin)): acts upstream of or within, IMP PMID:19800866
- ankhd1 (ankyrin repeat and KH domain containing 1): acts upstream of or within, IMP PMID:19064678
- mybpc3 (myosin binding protein C3): acts upstream of or within, IMP PMID:36012114
- spen (spen family transcriptional repressor): acts upstream of or within, IGI with ZFIN:ZDB-MRPHLNO-201130-2, ZFIN:ZDB-MRPHLNO-220307-2 PMID:33549680; IMP PMID:33549680
- ccm2l (CCM2 like scaffold protein): acts upstream of or within, IGI with ZFIN:ZDB-GENO-160218-8, ZFIN:ZDB-MRPHLNO-160205-1 PMID:26540726; IGI with ZFIN:ZDB-GENO-160218-9, ZFIN:ZDB-MRPHLNO-160205-1 PMID:26540726
- mios (missing oocyte, meiosis regulator, homolog (Drosophila)): acts upstream of or within, IMP PMID:33423678
- crip2 (cysteine rich protein 2): acts upstream of or within, IMP PMID:28138039
- smyd2b (SET and MYND domain containing 2b): acts upstream of or within, IGI with ZFIN:ZDB-MRPHLNO-120824-1, ZFIN:ZDB-MRPHLNO-120824-3 PMID:23047121; IGI with ZFIN:ZDB-MRPHLNO-120824-2, ZFIN:ZDB-MRPHLNO-120824-3 PMID:23047121 | involved in, IEA
- ccm2 (CCM2 scaffold protein): acts upstream of or within, IGI with ZFIN:ZDB-GENO-160218-8, ZFIN:ZDB-MRPHLNO-160205-1 PMID:26540726
- krit1 (KRIT1 ankyrin repeat containing): acts upstream of or within, IGI with ZFIN:ZDB-GENO-160218-9, ZFIN:ZDB-MRPHLNO-160205-1 PMID:26540726
- gja1b (gap junction protein alpha 1b): acts upstream of or within, IGI with ZFIN:ZDB-MRPHLNO-201130-2, ZFIN:ZDB-MRPHLNO-220307-2 PMID:33549680; IMP PMID:33549680
- desma (desmin a): acts upstream of or within, IMP PMID:19800866
- ogdha (oxoglutarate dehydrogenase a): acts upstream of or within, IGI with ZFIN:ZDB-MRPHLNO-150226-5, ZFIN:ZDB-MRPHLNO-150226-6 PMID:25697682
- myzap (myocardial zonula adherens protein): acts upstream of or within, IMP PMID:20093627
- gnb5a (G protein subunit beta 5a): acts upstream of or within, IGI with ZFIN:ZDB-GENO-161202-14 PMID:27523599
- rbpms2a (RNA binding protein, mRNA processing factor 2a): acts upstream of or within, IMP PMID:36367103
- si:ch211-266g18.10 (si:ch211-266g18.10): involved in, IBA
- lims2 (LIM zinc finger domain containing 2): acts upstream of or within, IMP PMID:21670146
- kcnk3b (potassium two pore domain channel subfamily K member 3b): acts upstream of or within, IGI with ZFIN:ZDB-MRPHLNO-140321-3, ZFIN:ZDB-MRPHLNO-140328-13 PMID:24374141
- rangrf (RAN guanine nucleotide release factor): acts upstream of or within, IMP PMID:26903377 | involved in, IBA
- csrp3 (cysteine and glycine rich protein 3): acts upstream of or within, IMP PMID:19800866
- ogdhb (oxoglutarate dehydrogenase b): acts upstream of or within, IGI with ZFIN:ZDB-MRPHLNO-150226-5, ZFIN:ZDB-MRPHLNO-150226-6 PMID:25697682
- cbfb (core-binding factor subunit beta): acts upstream of or within, IMP PMID:20605922
- alpk2 (alpha kinase 2): acts upstream of or within, IMP PMID:29888752
- tango2 (transport and golgi organization 2 homolog (Drosophila)): acts upstream of or within, IMP PMID:36261532
- dnd1 (DND microRNA-mediated repression inhibitor 1): acts upstream of or within, IMP PMID:19064678
- vcp (valosin containing protein): acts upstream of or within, IMP PMID:35743185
- hand2 (heart and neural crest derivatives expressed 2): acts upstream of or within, IMP PMID:17637246
- cryabb (crystallin, alpha B, b): acts upstream of or within, IMP PMID:25866181
- cmlc1 (cardiac myosin light chain-1): acts upstream of or within, IMP PMID:18343897; IMP PMID:19168438
- gper1 (G protein-coupled estrogen receptor 1): acts upstream of or within, IMP PMID:29065151
- hcn4 (hyperpolarization activated cyclic nucleotide gated potassium channel 4): acts upstream of or within, IMP PMID:28803248
- nkx2-5 (NK2 homeobox 5): acts upstream of or within, IMP PMID:28615160
- strip1 (striatin interacting protein 1): acts upstream of or within, IMP PMID:25010986
- hbegfb (heparin binding EGF like growth factor b): acts upstream of or within, IMP PMID:19064678

Further genes annotated to more specific terms (9):
- myh7l (myosin heavy chain 7-like)
- myh7 (myosin heavy chain 7)
- kcne4 (potassium voltage-gated channel subfamily E regulatory subunit 4)
- tpma (alpha-tropomyosin)
- tnni2b.1 (troponin I type 2b (skeletal, fast), tandem duplicate 1)
- icam3 (intercellular adhesion molecule 3)
- tnni2a.4 (troponin I type 2a (skeletal, fast), tandem duplicate 4)
- tnni1d (troponin I, skeletal, slow d)
- septin15 (septin 15)
